GO term: orbitofrontal cortex development
Species: Homo sapiens
Database: Gene Ontology annotations
Description: The progression of the orbitofrontal cortex over time from its initial formation until its mature state. The orbitofrontal cortex is a cerebral cortex region located in the frontal lobe.
Identifier: GO:0021769
Parent terms: is a animal gross anatomical part developmental process; part of limbic system development
Child terms with annotated genes: fibroblast growth factor receptor signaling pathway involved in orbitofrontal cortex development (1)
Aspect: biological process
Evidence codes: IEA electronic annotation; ISS sequence or structural similarity

Genes annotated directly (2):
- DRD2 (dopamine receptor D2): involved in, IEA
- FGFR2 (fibroblast growth factor receptor 2): involved in, ISS
